Organism: Bos taurus
Source: Gene Ontology annotations
Aspect: biological process
Evidence codes: IEA electronic annotation; ISS sequence or structural similarity

Genes annotated directly (3):
- ADK (adenosine kinase): involved in, IEA
- PGP (phosphoglycolate phosphatase): involved in, IEA; ISS
- MAPDA (N6-Methyl-AMP deaminase): involved in, IEA; ISS

GO term: toxic metabolite repair
A cellular process that, through single- or multi-step enzymatic reactions, repairs toxic endogenous compounds, formed as by-products of primary metabolism, by converting them into useful metabolites.
Identifier: GO:0110052
Parent terms: is a metabolite repair; is a cellular detoxification
